# CEBPA (CCAAT enhancer binding protein alpha)

Organism: Homo sapiens
Source: TFLink, small-scale evidence

Targets (184):
- TF: chromatin immunoprecipitation assay, inferred by curator [GTRD, ORegAnno, PAZAR, TRED]; PMID 17202159, 18971253, 27924024, 26578589
- GSK3B: chromatin immunoprecipitation assay, inferred by curator [GTRD, ORegAnno, PAZAR, TRED]; PMID 17202159, 18971253, 27924024, 26578589
- TOP2A: chromatin immunoprecipitation assay, inferred by curator [GTRD, ORegAnno, PAZAR, ReMap, TRED]; PMID 29126285, 26578589, 18971253, 27924024, 17202159
- LDLR: chromatin immunoprecipitation assay, inferred by curator [GTRD, ORegAnno, PAZAR, ReMap, TRED]; PMID 29126285, 26578589, 18971253, 27924024, 17202159
- FAS: chromatin immunoprecipitation assay, inferred by curator [GTRD, ORegAnno, PAZAR, ReMap, TRED]; PMID 29126285, 26578589, 18971253, 27924024, 17202159
- ACACA: chromatin immunoprecipitation assay, inferred by curator [GTRD, TRED]; PMID 27924024, 17202159
- CYP3A4: inferred by curator [ORegAnno, PAZAR, TRRUST]; PMID 29087512, 15100175, 18971253, 26578589
- CRMP1: chromatin immunoprecipitation assay, inferred by curator [GTRD, ORegAnno, PAZAR, TFactS_via_DoRothea, TRRUST]; PMID 26578589, 18524846, 22761861, 18971253, 27924024, 29087512
- TNFAIP3: chromatin immunoprecipitation assay, inferred by curator [FANTOM4_via_DoRothEA, GTRD, ORegAnno, PAZAR, ReMap]; PMID 29126285, 14602923, 26578589, 20211142, 18971253, 27924024
- SERPINC1: chromatin immunoprecipitation assay, inferred by curator [GTRD, ORegAnno, PAZAR, ReMap, TRED, TRRUST]; PMID 29126285, 26578589, 18971253, 27924024, 8910619, 17202159 and 1 more
- CXCL8: chromatin immunoprecipitation assay, inferred by curator [GTRD, ORegAnno, PAZAR, TRED]; PMID 17202159, 18971253, 27924024, 26578589
- ACE: chromatin immunoprecipitation assay, inferred by curator [GTRD, ORegAnno, PAZAR, TRED]; PMID 17202159, 18971253, 27924024, 26578589
- CEL: inferred by curator [TRED]; PMID 17202159
- CCL5: chromatin immunoprecipitation assay, inferred by curator [GTRD, TRED]; PMID 27924024, 17202159
- ELANE: chromatin immunoprecipitation assay, inferred by curator [GTRD, TRED, TRRUST]; PMID 19620402, 16247445, 27924024, 17202159, 29087512
- AGXT: chromatin immunoprecipitation assay, inferred by curator [GTRD, ORegAnno, PAZAR, ReMap, TRED]; PMID 29126285, 26578589, 18971253, 27924024, 17202159
- CDH13: inferred by curator [ORegAnno, PAZAR, TRED]; PMID 17202159, 18971253, 26578589
- COPS5: chromatin immunoprecipitation assay, inferred by curator [GTRD, IntAct_via_DoRothEA]; PMID 21689417, 27924024, 24234451
- SOD1: chromatin immunoprecipitation assay, inferred by curator [GTRD, ORegAnno, PAZAR, ReMap, TRED]; PMID 29126285, 26578589, 18971253, 27924024, 17202159
- ALOX5AP: chromatin immunoprecipitation assay, electrophoretic mobility shift assay, inferred by curator [GTRD, HTRI, ORegAnno, PAZAR, ReMap, TRED]; PMID 29126285, 26578589, 18971253, 27924024, 17202159, 12571239 and 1 more
- HMGCS1: chromatin immunoprecipitation assay, inferred by curator [GTRD, ReMap, TRED]; PMID 29126285, 27924024, 17202159
- BCL2: chromatin immunoprecipitation assay, inferred by curator [GTRD, IntAct_via_DoRothEA, ORegAnno, PAZAR, TFactS_via_DoRothea, TRED, TRRUST]; PMID 24234451, 26578589, 12970736, 22761861, 18971253, 27924024 and 4 more
- S100A9: chromatin immunoprecipitation assay, electrophoretic mobility shift assay, inferred by curator [GTRD, HTRI, ORegAnno, PAZAR, ReMap, TRRUST]; PMID 29126285, 9706399, 26578589, 18971253, 27924024, 29087512 and 1 more
- CSRP1: chromatin immunoprecipitation assay, inferred by curator [GTRD, ORegAnno, PAZAR, ReMap, TRED]; PMID 29126285, 26578589, 18971253, 27924024, 17202159
- FGFBP1: inferred by curator [TRED]; PMID 17202159
- MMP12: inferred by curator [TRED]; PMID 17202159
- UBE2L3: chromatin immunoprecipitation assay, inferred by curator [GTRD, ORegAnno, PAZAR, TRED]; PMID 17202159, 18971253, 27924024, 26578589
- GAPDH: chromatin immunoprecipitation assay, electrophoretic mobility shift assay, inferred by curator [GTRD, HTRI, TRRUST]; PMID 29087512, 22900683, 12842822, 27924024
- TSC22D3: chromatin immunoprecipitation assay, inferred by curator [GTRD, ORegAnno, PAZAR, TRED]; PMID 17202159, 18971253, 27924024, 26578589
- MYBL1: chromatin immunoprecipitation assay, inferred by curator [GTRD, ORegAnno, PAZAR, TRED]; PMID 17202159, 18971253, 27924024, 26578589
- CFTR: inferred by curator [ORegAnno, PAZAR, TRED]; PMID 17202159, 18971253, 26578589
- SAA1 (serum amyloid A1): chromatin immunoprecipitation assay, inferred by curator [GTRD, ReMap, TFactS_via_DoRothea, TRED, TRRUST]; PMID 29126285, 12410800, 22761861, 27924024, 17202159, 29087512
- SCD: chromatin immunoprecipitation assay, inferred by curator [GTRD, ORegAnno, PAZAR, TFactS_via_DoRothea, TRED]; PMID 26578589, 7480063, 11414710, 22761861, 18971253, 27924024 and 1 more
- FOXA2 (forkhead box A2): chromatin immunoprecipitation assay, inferred by curator [GTRD, ORegAnno, PAZAR, ReMap, TFactS_via_DoRothea]; PMID 29126285, 15205324, 26578589, 22761861, 18971253, 27924024
- PBX1: chromatin immunoprecipitation assay, inferred by curator [GTRD, ORegAnno, PAZAR, TRRUST]; PMID 26578589, 18971253, 27924024, 17187171, 29087512
- PRL: inferred by curator [TRRUST]; PMID 17187171, 29087512
- HAMP: chromatin immunoprecipitation assay, inferred by curator [GTRD, ORegAnno, PAZAR, ReMap, TRRUST]; PMID 29126285, 26578589, 18971253, 27924024, 18671304, 29087512
- SLC10A1: chromatin immunoprecipitation assay, inferred by curator [GTRD, ORegAnno, PAZAR, ReMap, TRED, TRRUST]; PMID 29126285, 26578589, 18971253, 27924024, 17202159, 29087512 and 1 more
- HMGB1 (high mobility group box 1): chromatin immunoprecipitation assay, inferred by curator [GTRD, ORegAnno, PAZAR, TRED]; PMID 17202159, 18971253, 27924024, 26578589
- FBF1: chromatin immunoprecipitation assay, inferred by curator [GTRD, TRRUST]; PMID 10542249, 29087512, 27924024
- HSD11B1: chromatin immunoprecipitation assay, inferred by curator [GTRD, TFactS_via_DoRothea]; PMID 19088256, 22761861, 27924024
- PPARG: chromatin immunoprecipitation assay, inferred by curator [GTRD, ORegAnno, PAZAR, ReMap, TFactS_via_DoRothea, TRED]; PMID 15867211, 19059241, 29126285, 26578589, 15632071, 22761861 and 4 more
- GSK3A: chromatin immunoprecipitation assay, inferred by curator [GTRD, ORegAnno, PAZAR, ReMap, TRED]; PMID 29126285, 26578589, 18971253, 27924024, 17202159
- TGFB1: chromatin immunoprecipitation assay, inferred by curator [GTRD, TRED]; PMID 27924024, 17202159
- LEP: chromatin immunoprecipitation assay, inferred by curator [GTRD, ORegAnno, PAZAR, ReMap, TRED, TRRUST]; PMID 21983012, 29126285, 26578589, 18971253, 27924024, 17202159 and 1 more
- CCL2: chromatin immunoprecipitation assay, inferred by curator [GTRD, TRRUST]; PMID 27924024, 29087512, 24429361
- SCGB1A1: inferred by curator [TFactS_via_DoRothea]; PMID 12161423, 22761861, 11193754
- FN1 (fibronectin 1): chromatin immunoprecipitation assay, inferred by curator [GTRD, ORegAnno, PAZAR, ReMap, TRED, TRRUST]; PMID 29126285, 26578589, 18971253, 27924024, 17202159, 29087512 and 1 more
- FGA: chromatin immunoprecipitation assay, inferred by curator [GTRD, ORegAnno, PAZAR, ReMap, TRED]; PMID 29126285, 26578589, 18971253, 27924024, 17202159
- IRS1: chromatin immunoprecipitation assay, inferred by curator [GTRD, ORegAnno, PAZAR, ReMap, TRED]; PMID 29126285, 26578589, 18971253, 27924024, 17202159
- MME (membrane metalloendopeptidase): inferred by curator [ORegAnno, PAZAR, TRED]; PMID 17202159, 18971253, 26578589
- APOB: chromatin immunoprecipitation assay, inferred by curator [GTRD, ORegAnno, PAZAR, ReMap, TFactS_via_DoRothea, TRED]; PMID 29126285, 9921275, 26578589, 22761861, 18971253, 27924024 and 2 more
- HMGCS2: chromatin immunoprecipitation assay, inferred by curator [GTRD, TRED]; PMID 27924024, 17202159
- GLS2: chromatin immunoprecipitation assay, inferred by curator [GTRD, ORegAnno, PAZAR, ReMap, TFactS_via_DoRothea]; PMID 29126285, 12444921, 26578589, 22761861, 18971253, 27924024
- TP53: chromatin immunoprecipitation assay, inferred by curator [GTRD, TRED]; PMID 27924024, 17202159
- CCNE1: chromatin immunoprecipitation assay, inferred by curator [GTRD, ORegAnno, PAZAR, TRED]; PMID 17202159, 18971253, 27924024, 26578589
- ITGAX: chromatin immunoprecipitation assay, inferred by curator [GTRD, ORegAnno, PAZAR, TFactS_via_DoRothea, TRRUST]; PMID 9360988, 26578589, 12935984, 22761861, 18971253, 27924024 and 1 more
- FASN: chromatin immunoprecipitation assay, inferred by curator [GTRD, ORegAnno, PAZAR, TRED]; PMID 17202159, 18971253, 27924024, 26578589
- RB1: chromatin immunoprecipitation assay, inferred by curator [GTRD, ORegAnno, PAZAR, ReMap, TRED]; PMID 29126285, 26578589, 18971253, 27924024, 17202159
- CXCR2: chromatin immunoprecipitation assay, inferred by curator [GTRD, ORegAnno, PAZAR, TRRUST]; PMID 26578589, 18971253, 27924024, 18555777, 29087512
- MPO: chromatin immunoprecipitation assay, inferred by curator [GTRD, ReMap, TRED]; PMID 29126285, 27924024, 17202159
- HK3: chromatin immunoprecipitation assay, inferred by curator [GTRD, ReMap, TRRUST]; PMID 29126285, 29087512, 24584857, 27924024
- CD163: chromatin immunoprecipitation assay, inferred by curator [GTRD, ReMap, TRRUST]; PMID 29126285, 29087512, 10725797, 27924024
- ITGA5: chromatin immunoprecipitation assay, inferred by curator [GTRD, TRED]; PMID 27924024, 17202159
- SPI1: chromatin immunoprecipitation assay, inferred by curator [FANTOM4_via_DoRothEA, GTRD, ORegAnno, PAZAR, ReMap, TRRUST]; PMID 29126285, 26578589, 20211142, 12949251, 18971253, 27924024 and 2 more
- F9: chromatin immunoprecipitation assay, electrophoretic mobility shift assay, inferred by curator [GTRD, HTRI, ReMap, TRED, TRRUST]; PMID 29126285, 8075306, 27924024, 17202159, 29087512, 22900683
- ELN: chromatin immunoprecipitation assay, inferred by curator [GTRD, ORegAnno, PAZAR, TRED]; PMID 17202159, 18971253, 27924024, 26578589
- ABCB1: chromatin immunoprecipitation assay, inferred by curator [GTRD, ORegAnno, PAZAR, TRED]; PMID 17202159, 18971253, 27924024, 26578589
- HP: chromatin immunoprecipitation assay, electrophoretic mobility shift assay, inferred by curator [GTRD, HTRI, ORegAnno, PAZAR, ReMap, TFactS_via_DoRothea, TRED]; PMID 29126285, 26578589, 22761861, 18971253, 12074569, 27924024 and 3 more
- SP1: chromatin immunoprecipitation assay, inferred by curator [GTRD, ORegAnno, PAZAR, ReMap, TRED]; PMID 29126285, 26578589, 18971253, 27924024, 17202159
- FCAR: chromatin immunoprecipitation assay, inferred by curator [GTRD, TRED]; PMID 27924024, 17202159
- CETP: inferred by curator [ORegAnno, PAZAR, TRED]; PMID 17202159, 18971253, 26578589
- GDNF: chromatin immunoprecipitation assay, inferred by curator [GTRD, ORegAnno, PAZAR, TRED]; PMID 17202159, 18971253, 27924024, 26578589
- FGL2: chromatin immunoprecipitation assay, inferred by curator [GTRD, ORegAnno, PAZAR, TRED]; PMID 17202159, 18971253, 27924024, 26578589
- STAR: chromatin immunoprecipitation assay, electrophoretic mobility shift assay, inferred by curator [GTRD, HTRI, ORegAnno, PAZAR, TRED, TRRUST]; PMID 26578589, 18971253, 18583320, 27924024, 17202159, 29087512 and 1 more
- TK1: chromatin immunoprecipitation assay, inferred by curator [GTRD, ORegAnno, PAZAR, ReMap, TRED]; PMID 29126285, 26578589, 18971253, 27924024, 17202159
- INSR: chromatin immunoprecipitation assay, inferred by curator [GTRD, ORegAnno, PAZAR, ReMap, TRRUST]; PMID 29126285, 8288055, 26578589, 18971253, 27924024, 29087512
- MAD1L1: chromatin immunoprecipitation assay, inferred by curator [GTRD, ORegAnno, PAZAR, TRRUST]; PMID 21345218, 26578589, 18971253, 27924024, 29087512
- C8orf76: chromatin immunoprecipitation assay, inferred by curator [GTRD, ORegAnno, PAZAR, TRED]; PMID 17202159, 18971253, 27924024, 26578589
- TPH1: chromatin immunoprecipitation assay, inferred by curator [GTRD, TRED]; PMID 27924024, 17202159
- ALB: chromatin immunoprecipitation assay, inferred by curator [GTRD, ORegAnno, PAZAR, ReMap, TFactS_via_DoRothea, TRED, TRRUST]; PMID 29126285, 10542249, 26578589, 22761861, 8288579, 18971253 and 3 more
- HSPA4: chromatin immunoprecipitation assay, inferred by curator [GTRD, ORegAnno, PAZAR, ReMap, TRED, TRRUST]; PMID 29126285, 26578589, 18971253, 27924024, 2247079, 17202159 and 1 more
- IL4: inferred by curator [ORegAnno, PAZAR, TRED]; PMID 17202159, 18971253, 26578589
- SREBF1: chromatin immunoprecipitation assay, inferred by curator [GTRD, ORegAnno, PAZAR, ReMap, TRED]; PMID 29126285, 26578589, 18971253, 27924024, 17202159
- SLC9A1: chromatin immunoprecipitation assay, inferred by curator [GTRD, ORegAnno, PAZAR, TRED]; PMID 17202159, 18971253, 27924024, 26578589
- SPP1: chromatin immunoprecipitation assay, electrophoretic mobility shift assay, inferred by curator [GTRD, HTRI, ORegAnno, PAZAR, ReMap, TRRUST]; PMID 14712233, 29126285, 26578589, 18971253, 27924024, 29087512 and 1 more
- DEFA3: electrophoretic mobility shift assay, inferred by curator [HTRI, TRRUST]; PMID 10706719, 29087512, 22900683
- MAT2A: chromatin immunoprecipitation assay, inferred by curator [GTRD, ORegAnno, PAZAR, TRED]; PMID 17202159, 18971253, 27924024, 26578589
- SPIDR: chromatin immunoprecipitation assay, inferred by curator [GTRD, ORegAnno, PAZAR, TRED]; PMID 17202159, 18971253, 27924024, 26578589
- NFYC: chromatin immunoprecipitation assay, inferred by curator [GTRD, ORegAnno, PAZAR, ReMap, TRED]; PMID 29126285, 26578589, 18971253, 27924024, 17202159
- DEFA1;DEFA1B: chromatin immunoprecipitation assay, inferred by curator [GTRD, TRRUST]; PMID 10706719, 29087512, 27924024
- GADD45A (growth arrest and DNA damage inducible alpha): chromatin immunoprecipitation assay, inferred by curator [GTRD, ORegAnno, PAZAR, ReMap, TRED]; PMID 29126285, 26578589, 18971253, 27924024, 17202159
- MYC: chromatin immunoprecipitation assay, inferred by curator [FANTOM4_via_DoRothEA, GTRD, KEGG_via_DoRothEA, ORegAnno, PAZAR, ReMap, TRRUST]; PMID 29126285, 27899662, 12032779, 12695333, 26578589, 20211142 and 5 more
- EPX: inferred by curator [ORegAnno, PAZAR, TRED]; PMID 17202159, 18971253, 26578589
- EDN1: chromatin immunoprecipitation assay, inferred by curator [GTRD, ORegAnno, PAZAR, TRED]; PMID 17202159, 18971253, 27924024, 26578589
- KCNMA1: chromatin immunoprecipitation assay, inferred by curator [GTRD, ORegAnno, PAZAR, TRED]; PMID 17202159, 18971253, 27924024, 26578589
- CCR2: chromatin immunoprecipitation assay, inferred by curator [GTRD, TRED]; PMID 27924024, 17202159
- IL10: chromatin immunoprecipitation assay, inferred by curator [GTRD, IntAct_via_DoRothEA, PAZAR, ReMap, TRED, TRRUST]; PMID 29126285, 24234451, 12219016, 18971253, 27924024, 23814099 and 2 more
- IL6: chromatin immunoprecipitation assay, inferred by curator [GTRD, KEGG_via_DoRothEA, ReMap, TRED, TRRUST]; PMID 29126285, 27899662, 11975924, 27924024, 17202159, 29087512
- NFYA: chromatin immunoprecipitation assay, inferred by curator [GTRD, ORegAnno, PAZAR, TRED]; PMID 17202159, 18971253, 27924024, 26578589
- VLDLR: chromatin immunoprecipitation assay, inferred by curator [GTRD, ORegAnno, PAZAR, TRRUST]; PMID 10064725, 26578589, 18971253, 27924024, 29087512
- TFAP2A: chromatin immunoprecipitation assay, inferred by curator [GTRD, TRED]; PMID 27924024, 17202159
- KAT7: chromatin immunoprecipitation assay, inferred by curator [GTRD, ORegAnno, PAZAR, ReMap, TRED]; PMID 29126285, 26578589, 18971253, 27924024, 17202159
- ADIPOQ: inferred by curator [TRED]; PMID 17202159
- NOS2: chromatin immunoprecipitation assay, inferred by curator [GTRD, ReMap, TRED]; PMID 29126285, 27924024, 17202159
- ADH1B: inferred by curator [ORegAnno, PAZAR, TFactS_via_DoRothea]; PMID 26578589, 22761861, 18971253, 1620113
- CSF2RA: chromatin immunoprecipitation assay, inferred by curator [GTRD, TRRUST]; PMID 7565736, 29087512, 27924024
- MSR1: chromatin immunoprecipitation assay, inferred by curator [GTRD, ORegAnno, PAZAR, TRED, TRRUST]; PMID 26578589, 18971253, 27924024, 17202159, 29087512, 9743233
- PREB: chromatin immunoprecipitation assay, inferred by curator [GTRD, TRED]; PMID 27924024, 17202159
- UHRF1: chromatin immunoprecipitation assay, inferred by curator [GTRD, TRED]; PMID 27924024, 17202159
- ENPP3: chromatin immunoprecipitation assay, inferred by curator [GTRD, ORegAnno, PAZAR, ReMap, TRED]; PMID 29126285, 26578589, 18971253, 27924024, 17202159
- TIMP2: chromatin immunoprecipitation assay, inferred by curator [GTRD, ORegAnno, PAZAR, TRED]; PMID 17202159, 18971253, 27924024, 26578589
- EHHADH: chromatin immunoprecipitation assay, inferred by curator [GTRD, ORegAnno, PAZAR, ReMap, TRED]; PMID 29126285, 26578589, 18971253, 27924024, 17202159
- UBP1: chromatin immunoprecipitation assay, inferred by curator [GTRD, ReMap, TRED]; PMID 29126285, 27924024, 17202159
- ABCC1: chromatin immunoprecipitation assay, inferred by curator [GTRD, ORegAnno, PAZAR, TRED]; PMID 17202159, 18971253, 27924024, 26578589
- ITGB2: chromatin immunoprecipitation assay, inferred by curator [GTRD, ORegAnno, PAZAR, TRED]; PMID 17202159, 18971253, 27924024, 26578589
- ICAM1: chromatin immunoprecipitation assay, inferred by curator [GTRD, ORegAnno, PAZAR, ReMap, TRRUST]; PMID 29126285, 26578589, 9916895, 18971253, 27924024, 29087512
- NFYB: chromatin immunoprecipitation assay, inferred by curator [GTRD, TRED]; PMID 27924024, 17202159
- HBE1: chromatin immunoprecipitation assay, inferred by curator [GTRD, TRED]; PMID 27924024, 17202159
- TWF2: chromatin immunoprecipitation assay, inferred by curator [GTRD, ReMap, TRED]; PMID 29126285, 27924024, 17202159
- COMT: chromatin immunoprecipitation assay, inferred by curator [GTRD, ORegAnno, PAZAR, TRED]; PMID 17202159, 18971253, 27924024, 26578589
- CDK2: inferred by curator [ORegAnno, PAZAR, TRED]; PMID 17202159, 18971253, 26578589
- CXCL9: inferred by curator [TRED]; PMID 17202159
- APOA1: chromatin immunoprecipitation assay, inferred by curator [GTRD, ORegAnno, PAZAR, TRED]; PMID 26578589, 18971253, 27924024, 17202159, 1900840
- HSD17B11: chromatin immunoprecipitation assay, inferred by curator [GTRD, ORegAnno, PAZAR, ReMap, TRRUST]; PMID 29126285, 26578589, 21549806, 18971253, 27924024, 29087512
- ELK1: chromatin immunoprecipitation assay, inferred by curator [GTRD, TRED]; PMID 27924024, 17202159
- ITGAL (integrin subunit alpha L): chromatin immunoprecipitation assay, inferred by curator [GTRD, ORegAnno, PAZAR, ReMap, TRED]; PMID 29126285, 26578589, 18971253, 27924024, 17202159
- CPS1 (carbamoyl-phosphate synthase 1): chromatin immunoprecipitation assay, inferred by curator [GTRD, ORegAnno, PAZAR, ReMap, TRED]; PMID 29126285, 26578589, 18971253, 27924024, 17202159
- HOMER3: chromatin immunoprecipitation assay, inferred by curator [GTRD, ORegAnno, PAZAR, TRED, TRRUST]; PMID 26578589, 14645007, 18971253, 27924024, 17202159, 29087512
- KCNH4: chromatin immunoprecipitation assay, inferred by curator [GTRD, TRED]; PMID 27924024, 17202159
- CCND1: chromatin immunoprecipitation assay, inferred by curator [GTRD, ORegAnno, PAZAR, TRED]; PMID 17202159, 18971253, 27924024, 26578589
- IGFBP1: chromatin immunoprecipitation assay, inferred by curator [ORegAnno, PAZAR, ReMap, TRED]; PMID 29126285, 17202159, 18971253, 26578589
- IL5 (interleukin 5): chromatin immunoprecipitation assay, inferred by curator [GTRD, TRED, TRRUST]; PMID 17202159, 29087512, 27924024, 10453008
- CREB1: chromatin immunoprecipitation assay, inferred by curator [GTRD, ORegAnno, PAZAR, TRED]; PMID 17202159, 18971253, 27924024, 26578589
- IVL: inferred by curator [TRED]; PMID 17202159
- PCK2: chromatin immunoprecipitation assay, inferred by curator [GTRD, ORegAnno, PAZAR, ReMap, TRED, TRRUST]; PMID 29126285, 26578589, 18971253, 27924024, 11042264, 17202159 and 1 more
- XDH (xanthine dehydrogenase): chromatin immunoprecipitation assay, inferred by curator [GTRD, ORegAnno, PAZAR, ReMap, TRED]; PMID 29126285, 26578589, 18971253, 27924024, 17202159
- LBP: chromatin immunoprecipitation assay, inferred by curator [GTRD, ORegAnno, PAZAR, ReMap, TRED]; PMID 29126285, 26578589, 18971253, 27924024, 17202159
- NR5A1 (nuclear receptor subfamily 5 group A member 1): inferred by curator [ORegAnno, PAZAR, TRED]; PMID 17202159, 18971253, 26578589
- STAT3: chromatin immunoprecipitation assay, inferred by curator [GTRD, ORegAnno, PAZAR, ReMap, TRRUST]; PMID 29126285, 26578589, 18971253, 27924024, 29087512, 24429361
- SREBF2: chromatin immunoprecipitation assay, inferred by curator [GTRD, ORegAnno, PAZAR, ReMap, TRED]; PMID 29126285, 26578589, 18971253, 27924024, 17202159
- HNF4A: inferred by curator [ORegAnno, PAZAR, TRED]; PMID 17202159, 18971253, 26578589
- ABCA3 (ATP binding cassette subfamily A member 3): chromatin immunoprecipitation assay, inferred by curator [GTRD, TFactS_via_DoRothea]; PMID 22761861, 27924024, 17890326
- CD19: inferred by curator [TRED]; PMID 17202159
- CDKN1A: chromatin immunoprecipitation assay, inferred by curator [GTRD, ORegAnno, PAZAR, TFactS_via_DoRothea, TRED]; PMID 26578589, 22761861, 18971253, 27924024, 8846917, 17202159
- CD14: chromatin immunoprecipitation assay, inferred by curator [GTRD, ReMap, TRED]; PMID 29126285, 27924024, 17202159
- CSN2: inferred by curator [ORegAnno, PAZAR, TRED]; PMID 17202159, 18971253, 26578589
- CYP21A2 (cytochrome P450 family 21 subfamily A member 2): inferred by curator [TRED]; PMID 17202159
- PTGS2: chromatin immunoprecipitation assay, electrophoretic mobility shift assay, inferred by curator [GTRD, HTRI, ReMap, TRED]; PMID 29126285, 10956548, 27924024, 17202159, 22900683
- ID1: chromatin immunoprecipitation assay, inferred by curator [GTRD, ORegAnno, PAZAR, ReMap, TRRUST]; PMID 29126285, 22568493, 26578589, 18971253, 27924024, 29087512
- RNASE2: chromatin immunoprecipitation assay, inferred by curator [GTRD, ORegAnno, PAZAR, ReMap, TRED]; PMID 29126285, 26578589, 18971253, 27924024, 17202159
- KCNH8: inferred by curator [ORegAnno, PAZAR, TRED]; PMID 17202159, 18971253, 26578589
- PSG1: inferred by curator [TRED]; PMID 17202159
- TLR9: chromatin immunoprecipitation assay, inferred by curator [GTRD, ReMap, TRRUST]; PMID 15294971, 29087512, 29126285, 27924024
- CSF1: chromatin immunoprecipitation assay, inferred by curator [GTRD, ORegAnno, PAZAR, TRED, TRRUST]; PMID 26578589, 18971253, 27924024, 17202159, 9632776, 29087512
- AEBP1: chromatin immunoprecipitation assay, inferred by curator [GTRD, ORegAnno, PAZAR, TRED]; PMID 17202159, 18971253, 27924024, 26578589
- PCK1: chromatin immunoprecipitation assay, inferred by curator [GTRD, ORegAnno, PAZAR, ReMap, TRRUST]; PMID 29126285, 12237288, 26578589, 18971253, 27924024, 29087512
- CSF3R: chromatin immunoprecipitation assay, inferred by curator [GTRD, KEGG_via_DoRothEA, ORegAnno, PAZAR, ReMap, TRED, TRRUST]; PMID 29126285, 27899662, 26578589, 18971253, 27924024, 17202159 and 2 more
- HPX: chromatin immunoprecipitation assay, inferred by curator [GTRD, ORegAnno, PAZAR, ReMap, TRED]; PMID 29126285, 26578589, 18971253, 27924024, 17202159
- LIPC: chromatin immunoprecipitation assay, inferred by curator [GTRD, ORegAnno, PAZAR, TRED]; PMID 17202159, 18971253, 27924024, 26578589
- MMP11: chromatin immunoprecipitation assay, inferred by curator [GTRD, ORegAnno, PAZAR, TRED]; PMID 17202159, 18971253, 27924024, 26578589
- EPO: chromatin immunoprecipitation assay, inferred by curator [GTRD, ORegAnno, PAZAR, TRED]; PMID 17202159, 18971253, 27924024, 26578589
- SOCS3: chromatin immunoprecipitation assay, inferred by curator [GTRD, ORegAnno, PAZAR, TRRUST]; PMID 19332118, 26578589, 18971253, 27924024, 29087512
- SFTPD: chromatin immunoprecipitation assay, inferred by curator [GTRD, TRED, TRRUST]; PMID 17202159, 29087512, 11912209, 27924024
- F3: chromatin immunoprecipitation assay, inferred by curator [GTRD, ORegAnno, PAZAR, TRED]; PMID 17202159, 18971253, 27924024, 26578589
- RETN: chromatin immunoprecipitation assay, inferred by curator [GTRD, ReMap, TFactS_via_DoRothea]; PMID 29126285, 11901161, 12730330, 19126543, 22761861, 27924024
- IL3: chromatin immunoprecipitation assay, inferred by curator [GTRD, ORegAnno, PAZAR, ReMap, TRED, TRRUST]; PMID 29126285, 26578589, 18971253, 27924024, 17202159, 29087512 and 1 more
- LTF: chromatin immunoprecipitation assay, inferred by curator [HTRI, IntAct_via_DoRothEA, TRED]; PMID 24234451, 12522000, 23814099, 17202159, 22900683
- CYP3A7: chromatin immunoprecipitation assay, inferred by curator [GTRD, ORegAnno, PAZAR, TRED]; PMID 17202159, 18971253, 27924024, 26578589
- F8: chromatin immunoprecipitation assay, inferred by curator [GTRD, ReMap, TRED]; PMID 29126285, 27924024, 17202159
- IL12B: chromatin immunoprecipitation assay, inferred by curator [GTRD, ORegAnno, PAZAR, TRED]; PMID 17202159, 18971253, 27924024, 26578589
- CCNB1: chromatin immunoprecipitation assay, inferred by curator [GTRD, ORegAnno, PAZAR, ReMap, TRED]; PMID 29126285, 26578589, 18971253, 27924024, 17202159
- IGF1: chromatin immunoprecipitation assay, inferred by curator [GTRD, ORegAnno, PAZAR, ReMap, TFactS_via_DoRothea, TRED, TRRUST]; PMID 29126285, 26578589, 22761861, 18971253, 27924024, 7708053 and 2 more
- GPX4: chromatin immunoprecipitation assay, inferred by curator [GTRD, ORegAnno, PAZAR, ReMap, TRED]; PMID 29126285, 26578589, 18971253, 27924024, 17202159
- AFP: chromatin immunoprecipitation assay, inferred by curator [GTRD, HTRI, ORegAnno, PAZAR, ReMap, TRRUST]; PMID 17188819, 29126285, 15924879, 26578589, 18971253, 27924024 and 2 more
- LSP1: chromatin immunoprecipitation assay, inferred by curator [GTRD, ReMap, TRED]; PMID 29126285, 27924024, 17202159
- GUCY2C (guanylate cyclase 2C): inferred by curator [ORegAnno, PAZAR, TRED, TRRUST]; PMID 26578589, 18971253, 18583320, 17202159, 29087512
- CES1 (carboxylesterase 1): chromatin immunoprecipitation assay, electrophoretic mobility shift assay, inferred by curator [GTRD, HTRI, ORegAnno, PAZAR]; PMID 26578589, 18971253, 27924024, 22900683, 18305377
- IL1A: inferred by curator [ORegAnno, PAZAR, TRED]; PMID 17202159, 18971253, 26578589
- PCNA: chromatin immunoprecipitation assay, inferred by curator [GTRD, ORegAnno, PAZAR, ReMap, TRED]; PMID 29126285, 26578589, 18971253, 27924024, 17202159
- AGT: chromatin immunoprecipitation assay, inferred by curator [GTRD, ORegAnno, PAZAR, ReMap, TRED]; PMID 29126285, 26578589, 18971253, 27924024, 17202159
- ITGA2: chromatin immunoprecipitation assay, inferred by curator [GTRD, ORegAnno, PAZAR, TRED]; PMID 17202159, 18971253, 27924024, 26578589
- IGF2: electrophoretic mobility shift assay, inferred by curator [HTRI, ORegAnno, PAZAR, TFactS_via_DoRothea, TRRUST]; PMID 7659086, 26578589, 22761861, 18971253, 29087512, 22900683
- GNRHR: inferred by curator [TRED]; PMID 17202159
